Structure: E
Species: Caenorhabditis elegans
Database: WormBase anatomy annotations
Description: Embryonic founder cell
Identifier: WBbt:0004804
Parent terms: is a E lineage cell; is a embryonic cell

Genes expressed here (26):
- apx-1 (Anterior pharynx in excess protein 1;Delta-like protein;EGF-like domain-containing protein): WBPaper00002479
- end-1 (GATA-type domain-containing protein): WBPaper00002939; WBPaper00024981
- end-3 (GATA-type domain-containing protein): WBPaper00024981; WBPaper00026622
- F53H8.3 (Major facilitator superfamily (MFS) profile domain-containing protein): WBPaper00005281
- ftt-2 (14-3-3 domain-containing protein;14-3-3-like protein 2): WBPaper00002793
- gld-1 (Female germline-specific tumor suppressor gld-1): WBPaper00002610
- hcp-3 (Histone H3-like centromeric protein hcp-3): uncertain, WBPaper00005281
- inx-3 (Innexin-3): WBPaper00005835
- lit-1 (Serine/threonine kinase NLK): WBPaper00006460
- med-1 (GATA-type domain-containing protein): WBPaper00004636; WBPaper00028492
- med-2 (GATA-type domain-containing protein): WBPaper00028492
- mes-1 (Protein mes-1): WBPaper00004323
- mes-3 (Polycomb protein mes-3): WBPaper00005019
- mrg-1 (Mortality factor related protein 1): WBPaper00028985
- nhr-2 (Nuclear hormone receptor family member nhr-2): WBPaper00002779
- pal-1 (Homeobox protein pal-1): WBPaper00002573
- plp-1 (Transcriptional activator plp-1): WBPaper00032400
- scc-1 (Sister chromatid cohesion protein 1): WBPaper00005937
- sdz-23 (EGF-like domain-containing protein): WBPaper00026704; WBPaper00024645; WBPaper00024981
- sdz-26 (SKN-1 Dependent Zygotic transcript): WBPaper00026704; WBPaper00024645
- sdz-31 (SKN-1 Dependent Zygotic transcript): WBPaper00024645; WBPaper00024981
- skn-1 (BZIP domain-containing protein;Protein skinhead-1): WBPaper00001785
- sun-1 (Sun domain-containing protein 1): WBPaper00006526
- tbx-9 (T-box transcription factor tbx-9): WBPaper00006477
- wee-1.1 (Membrane-associated tyrosine- and threonine-specific cdc2-inhibitory kinase wee-1.1): WBPaper00003510; WBPaper00024981
- wrm-1 (Armadillo repeat-containing protein wrm-1): WBPaper00026736

Genes expressed here: WBPaper00024645 (5):
nit-1, sdz-1, sdz-33, sdz-36, sdz-4

Genes expressed here: WBPaper00024981 (4):
gid-2 hlh-28 hlh-29 sem-2
